Transcription factor: PHOX2A (paired like homeobox 2A)
Species: Homo sapiens
Database: ChEA3 tissue library, endocrine glands
Content: genes co-expressed with the factor in samples of this tissue

Co-expressed genes (300):
KCNQ2, TH, FEV, CRYBA2, VWA5B2, SFRP5, CALY, DBH, INSM1, CHD5, TMEM179, SLC6A2, CELF3, FAM163B, NSG2, INS, ADGRA1, COL22A1, INSRR, REG1A, LSP1, REG1B, GHRHR, PTH1R, MICALL2,
CRP, ALLC, MLXIPL, RP11-665C14.1, LRRC4B, BEGAIN, KLK3, DEFA5, UNC5A, CSDC2, CRNN, GHRH, ACAP3, MUC6, CACNA1E, MS4A6E, KRT9, C1QTNF8, TBC1D3G, KRT20, FGF17, GML, DMPK, WHRN, HSF4,
MTND6P5, EPHA8, IL27, PLXNB3, CALR4P, TCIRG1, ASIC4, PNMT, KAT2A, NGB, PKD1, SEZ6L, MTND1P14, GPR17, TNS2, NCKAP5L, PPFIA2, ADGRB1, ANO8, CHGB, KIF1A, RP5-967N21.2, FCN2, SORCS3, CPLX2,
SST, STARD10, CACNA1B, RIPOR3, CEACAM7, MYL7, ADAMTS10, TSPYL2, TMEM259, SEC14L1, HAND1, MAPK8IP3, MIB2, BRSK1, NYAP1, BCAN, RP11-295K3.1, HAND2, RNF112, RP11-989E6.11, NEFM, CTIF, CES5A, KNDC1, SEMA3B,
HOXB6, CLASRP, C1orf226, IL17RC, TAF1C, SRRM3, ABCC8, ENGASE, ABCC3, HSPB6, CYP11B2, GNAO1, FAM193B, HSPB7, PLCH2, CHRNA3, SREBF1, PTGDS, INO80E, COL27A1, SDC3, NPIPA1, KIFC2, BRSK2, PLEKHG5,
TBKBP1, ADAMTSL2, NECAB3, SPEG, ANKRD24, NR5A1, MED25, USP35, FSTL3, ACADVL, RP11-168A11.4, CLCN7, ENTPD6, MATCAP1, BAIAP3, ST8SIA3, RPSAP22, KIAA0930, C1QTNF1, RTEL1, HDAC10, SPTBN4, CCDC188, TAOK2, GOLGA6L9,
TMEM63C, AKAP8L, AC138969.4, TAFA3, KCNK9, CACNG3, PLCB3, PHYHIP, CROCC, FAM43B, FAM156B, PHOX2B, SLC18A1, NFASC, DEFA6, EMILIN1, MYO7A, REXO1, RGS11, KRT223P, NBEAL2, TMEM255B, PCBP4, SYNPO, ALKAL2,
IFITM10, AC009336.19, SHISA7, PENK, OLFM4, RARRES2, C19orf18, GIGYF1, MXD4, PARP10, TRIM54, TNFRSF14, RABEP2, SCGB1D2, ME3, RP11-583F2.6, SGSM2, CPLX3, RP11-231C14.4, CHRD, SLC38A11, ST3GAL4, ATN1, RCN3, MTMR11,
KIF26A, SCNN1D, EME2, PDZD4, NOXA1, PHGR1, GNG8, SLC16A8, IFFO1, TBC1D3L, GKN1, MTND3P23, LCAT, CDK9, ZNF692, FGR, MRAP2, APCS, NKD2, LCNL1, DLG4, ZDHHC8, INPPL1, VPS9D1, RP5-966M1.6,
MYH6, CIC, SHC2, RIN3, KCNK3, NPPA, TMEM114, WDR90, KCNJ5, ZNF205, PITPNM2, CENPT, TAF6L, AC068724.1, TNK2, SPSB3, LZTR1, MTMR9LP, GDPD5, MCOLN3, HOXC10, STAB1, MVP, ARHGAP33, RHOT2,
SEPTIN4, C1RL, NDRG4, ALAD, MT-ND3, NSMF, PPP1R35, ABHD16B, MYL9, SNRNP70, SYT6, STMN4, AHSA2P, PLEKHO1, LAMC3, NFATC4, C2CD2, CACNA1H, BAHCC1, COLEC11, ATXN7L2, CCDC74A, MAP3K10, NOL3, CYP11B1,
SLC4A3, PKD1P1, ATP2B3, HOXC5, RUSC2, CAMK1, VAT1L, PSD, SYNGAP1, OXER1, CAPN10, CNTN1, PNLIP, SH2B1, ULK1, PFDN6, ZNF513, CCNL2, NISCH, BRAT1, KRT13, ARSF, AUP1, CDHR1, TRMT2A
